# ACVR1 (activin A receptor type 1)

Organism: Homo sapiens
Source: KEA3, PhosD.All library
Content: substrates predicted by PhosD

Predicted substrates (369):
ABI1 ABL1 ACVR1 ACVR1B ACVR2A ACVRL1 AIRE AKT1 AR ARHGEF6 ARHGEF7 ARRB1 ARRDC1 ARRDC2 ASCC2 ATAD2 ATAD3A ATF2 BACH1 BAG3 BCL6 BIRC2 BIRC3 BMPR1A BMPR2
BPTF BRAF BRCA1 BRD7 BRD8 BTBD2 CAMK2B CAMK2G CBL CDC6 CDC7 CDK1 CDK11A CDK14 CDK2 CDK3 CDK4 CDK7 CDK8 CDK9 CHD3 CHN1 CHUK CILK1 COP1
CREBBP CRK CSK CSNK1D CSNK1G2 CTCF CUL1 DAPK1 DHX8 DIDO1 DNAJA1 DNAJA2 DNAJB4 DNAJB5 DNAJC13 DNMT1 DVL1 DYRK1A E2F4 E2F5 EBI3 EGFR EIF2AK4 EIF3A EP300
ERBB2 ERBB4 ESR1 ESR2 ETS1 ETS2 FANCL FGD6 FGR FLI1 FLNA FLNC FN1 FOXG1 FOXH1 FOXL2 FOXO1 FOXO3 FOXO4 FYN GADD45A GADD45G GATA3 GATA4 GLI3
GRB2 GSK3B GTF2E1 H1-1 HCFC1 HCLS1 HGS HIPK2 HIVEP3 HNF4A HSF2 IGSF1 IGSF21 IGSF8 IKBKB IL2RG IL6R ING2 INPP4A INPP5D IQGAP1 IRF7 ITCH ITGB4 KAT2A
KAT2B KAT7 KDM2A KDM5C KIT KLF2 KLF5 KLHL9 KMT2B KMT2D L1CAM L3MBTL1 L3MBTL3 LCK LRSAM1 LZTR1 MAGI1 MAGI2 MAP2K1 MAP2K6 MAP3K4 MAP3K7 MAPK1 MAPK14 MAPK3
MAPK7 MAPK8 MAPK9 MAST4 MCM2 MCM4 MCM5 MCM6 MCM7 MDM4 MECOM MET MGA MLKL MPP1 MTF2 MTMR4 NEDD4 NEDD4L NEDD9 NEK8 NFIC NFKB1 NOMO2 NR0B2
NR1H2 NR1H3 NR1H4 NR1I2 NR2F2 NR3C1 NR3C2 NR4A1 NRBP1 NUAK2 ORC1 ORC4 OTUB1 PASK PAX5 PAX6 PAX8 PEX6 PGR PHF14 PHF20L1 PIAS3 PIAS4 PIK3CA PIN1
PJA1 PLAG1 PLAGL1 PLEK PML PNKP PPARA PPARD PPARG PRDM16 PRDM4 PRKAA2 PRKCA PRKCE PRKDC PSMC3 PSMD11 PTK2 PTPN6 PTPRK RAB11FIP5 RAD23B RAI1 RARA RARB
RARG RASA1 RBBP6 RBPJ RBX1 RELA RFX1 RFX6 RIOK2 RIPK1 RIPK3 RNF11 RNF111 RNF14 RNF141 RNF144A RNF181 RNF2 RNF31 RPA1 RPA2 RPS6KA1 RPS6KA2 RPS6KC1 RUNX1
RUNX2 RUNX3 RUVBL1 RUVBL2 RXRA SETD2 SH2D2A SH3GLB1 SH3KBP1 SHANK1 SMAD1 SMAD2 SMAD3 SMAD4 SMAD5 SMAD6 SMAD7 SMARCA2 SMARCA4 SMARCC1 SMARCC2 SMURF1 SMURF2 SNIP1 SOCS6
SP1 SPI1 SPIB SPTAN1 SQSTM1 SRC STAT1 STAT3 STAT5B STAT6 STUB1 SYK TCF20 TDP2 TFDP1 TFDP2 TGFBR1 TGFBR2 TGM2 THRA THRB TICAM1 TNFAIP3 TP53 TP53BP2
TP63 TP73 TRAF2 TRAF6 TRIB3 TRIM24 TRIM28 TRIM33 TRIM62 TRIM8 TSG101 TTC3 UBE2D1 UBE2D2 UBE2D3 UBE2D4 UBE2E1 UBE2E2 UBE2E3 UBE2I UBE2L3 UBE2S UBE2V1 UBE2Z UBQLN1
UBQLN4 UBR1 UBXN1 UNKL USP39 VAV2 VCAM1 VDR VSIR WEE1 WNK1 WWOX WWP1 WWP2 XIAP YAP1 YBX1 YY1 ZBTB16 ZBTB3 ZBTB44 ZCCHC14 ZEB1 ZEB2 ZFR
ZFYVE9 ZHX1 ZMAT2 ZMIZ1 ZMYND11 ZNF10 ZNF135 ZNF148 ZNF251 ZNF329 ZNF423 ZNF510 ZNF512B ZNF521 ZNF638 ZNF76 ZNF8 ZNF83 ZSCAN4
